Compound: aztreonam
Species: Homo sapiens
Database: DSigDB
Evidence: approved drug, ChEMBL activity

Targets (5):
- CYP2D6 (cytochrome P450 family 2 subfamily D member 6 (gene/pseudogene))
- CYP2C19 (cytochrome P450 family 2 subfamily C member 19)
- CYP1A2 (cytochrome P450 family 1 subfamily A member 2)
- CYP2C9 (cytochrome P450 family 2 subfamily C member 9)
- CYP3A4 (cytochrome P450 family 3 subfamily A member 4)
